Organism: Mus musculus
Source: miEAA, GO Annotations indirect mature

microRNAs (31):
mmu-miR-425-5p, mmu-miR-3076-5p, mmu-miR-669h-3p, mmu-miR-466l-5p, mmu-miR-466k, mmu-miR-466i-5p, mmu-miR-128-3p, mmu-miR-1192, mmu-miR-669b-5p, mmu-miR-344f-5p, mmu-miR-3065-5p, mmu-miR-27b-3p, mmu-miR-362-3p, mmu-miR-466f-3p, mmu-miR-669k-3p, mmu-miR-495-3p, mmu-miR-181a-5p, mmu-miR-27a-3p, mmu-miR-541-5p, mmu-miR-452-3p, mmu-miR-329-3p, mmu-miR-9-5p, mmu-miR-466i-3p, mmu-miR-335-3p, mmu-miR-761,
mmu-miR-26a-5p, mmu-miR-214-3p, mmu-miR-493-3p, mmu-miR-146a-5p, mmu-miR-7b-5p, mmu-miR-466d-5p

microRNA set: positive regulation of non-canonical Wnt signaling pathway (GO:2000052)
